# GPR156

Organism: Homo sapiens
Source: miEAA, miRTarBase mature

microRNAs (38):
- hsa-miR-182-5p
- hsa-miR-411-5p
- hsa-miR-1303
- hsa-miR-3928-3p
- hsa-miR-3915
- hsa-miR-3612
- hsa-miR-4716-5p
- hsa-miR-193b-5p
- hsa-miR-3187-3p
- hsa-miR-5008-5p
- hsa-miR-4701-5p
- hsa-miR-6832-5p
- hsa-miR-335-5p
- hsa-miR-34c-5p
- hsa-miR-203a-3p
- hsa-miR-4747-3p
- hsa-miR-483-5p
- hsa-miR-378a-5p
- hsa-miR-7150
- hsa-miR-4443
- hsa-miR-197-3p
- hsa-miR-449b-5p
- hsa-miR-6131
- hsa-miR-4635
- hsa-miR-650
- hsa-miR-3663-5p
- hsa-miR-548au-3p
- hsa-miR-548s
- hsa-miR-4435
- hsa-miR-588
- hsa-miR-4781-3p
- hsa-miR-34a-5p
- hsa-miR-449a
- hsa-miR-1271-5p
- hsa-miR-7847-3p
- hsa-miR-4795-5p
- hsa-miR-96-5p
- hsa-miR-4755-3p
